Organism: Homo sapiens
Source: Harmonizome dataset GWASdb SNP-Phenotype Associations
Set type: phenotype
Association: gene-phenotype associations by manual GWAS curation
Measurement: genetic association by data aggregation from genome-wide association and other genetic association studies

Genes (24):
CYP19A1, PDE8B, MPDU1, SENP3, GYS1, IL1R2, SYNE3, GLDN, ADGB, NR6A1, MAST4, TMEM196, ARMC9, HACE1, CUBN, ZFPM1, SLC2A5, CYP2R1, UGT1A10, HTR4, ARHGAP24, CACNA2D1, UPK1B, AMPH

Gene set: abnormality of the pituitary gland
An anomaly of the pituitary gland. (Human Phenotype Ontology, HP_0012503)
Link: http://jjwanglab.org/gwasdb/gwasdb2/gwasdb2/go_trait/HP:0012503
